Cell type: Epithelial cell, Blood vessel
Species: Homo sapiens
Database: CellMarker 2.0
Cell Ontology: CL:0000066
Papers: Adaptable haemodynamic endothelial cells for organogenesis and tumorigenesis. Nature 2020 (PMID 32908310) | Angiodiversity and organotypic functions of sinusoidal endothelial cell. Angiogenesis 2021 (PMID 33745018) | Single-cell transcriptional profiling of human thymic stroma uncovers novel cellular heterogeneity in the thymic medulla. Nature communications 2021 (PMID 33597545)
Tissue: Blood vessel
Condition: normal

Marker genes (8):
- CD34 (CD34 molecule): review (PMID 33745018)
- CDH1 (cadherin 1): experiment (PMID 32908310)
- EPCAM (epithelial cell adhesion molecule): experiment (PMID 32908310, 33597545)
- ESM1 (endothelial cell specific molecule 1): review (PMID 33745018)
- FABP4 (fatty acid binding protein 4): review (PMID 33745018)
- KRT19 (keratin 19): experiment (PMID 32908310)
- KRT8 (keratin 8): experiment (PMID 33597545)
- PCDH17 (protocadherin 17): review (PMID 33745018)
